# fas signaling pathway (cd95)

Organism: Homo sapiens
Source: Harmonizome dataset Biocarta Pathways
Set type: pathway
Association: protein-pathway associations from curated pathways
Measurement: association by literature curation

Genes (20):
- CASP8 (caspase 8)
- RIPK2 (receptor interacting serine/threonine kinase 2)
- PAK1 (p21 (RAC1) activated kinase 1)
- FASLG (Fas ligand)
- CASP3 (caspase 3)
- CASP7 (caspase 7)
- PTPN13 (protein tyrosine phosphatase non-receptor type 13)
- MAPK8 (mitogen-activated protein kinase 8)
- MAP3K1 (mitogen-activated protein kinase kinase kinase 1)
- MAP3K7 (mitogen-activated protein kinase kinase kinase 7)
- CFLAR (CASP8 and FADD like apoptosis regulator)
- PAK2 (p21 (RAC1) activated kinase 2)
- RB1 (RB transcriptional corepressor 1)
- DAXX (death domain associated protein)
- FAF1 (Fas associated factor 1)
- MAP2K4 (mitogen-activated protein kinase kinase 4)
- FADD (Fas associated via death domain)
- PRKDC (protein kinase, DNA-activated, catalytic subunit)
- FAS (Fas cell surface death receptor)
- CASP10 (caspase 10)
